Organism: Homo sapiens
Source: Harmonizome dataset COMPARTMENTS Text-mining Protein Localization Evidence Scores
Set type: cellular component
Association: protein-cellular component associations from automated text-mining of biomedical literature
Measurement: association by text-mining

Genes (1653):
H3-3B, H3-3A, H3-7, TPM1, GFAP, CD34, TP53, ENO2, CDH1, DNAH8, FN1, H2AC18, H2AC19, H2AC20, AKT1, VCL, CDC42, MAP2, CALM2, CALM1, CALM3, MAPT, NES, TUBA1A, SYP,
TNNT2, RAC1, RAC3, TTN, MYLK, PCNA, DES, SRC, H4C6, H4C13, H4C16, H4C3, H4C2, H4C1, H4C5, H4C4, H4C12, H4C11, H4C9, H4C8, H4C15, H4C14, CALD1, DNM2, MYH6,
CD4, GSN, CASP3, EZR, CD68, HDAC9, ATM, ACTG1, MAP4, KRT7, DMD, AURKB, H2AX, MSN, PXN, MBP, KRT8, ANK1, MYOG, MYOD1, NEFH, ACTB, INS, NGF, EPB41,
TNNI3, DCTN1, ALB, RDX, CDH2, SMARCA4, PARP1, F8, PFN1, MB, RAD51, MGAM, PLK1, CDK1, TOP1, CTCF, NEFM, PFN2, PFN4, TJP1, HSPA4, MYO5A, FMN1, NCAM1, MTOR,
ESR1, CD44, MACROH2A1, HRAS, KRT5, CDKN2A, KRT14, BRCA1, H2AB2, EEF1A1, SRY, SPTB, CSN1S1, H2AB1, HBA2, TFAM, HBA1, DNMT3B, H2AC8, H2AC4, H2AZ2, JUN, MACROH2A2, B3GAT1, TGFB1,
H2AC11, KRT18, H2AJ, H2AC14, H2AC7, H2AC17, H2AC12, CHEK1, CTTN, DNTT, KRT20, FGF2, EEF2, SMARCA2, ALPP, ALPG, ALPL, MAP1B, BUB1B, CALB2, TH, IVL, RBFOX3, RNASEH2A, ERBB2,
HDAC1, TNF, NUCLEOLIN, FSCN1, WAS, SOD2, CASR, DNMT1, SEPTIN5, RPS6, MECP2, POLG, VASP, KIF11, MCM7, PTPA, BAX, RPS6KB1, FLG, NPM1, BDNF, EGFR, FBLL1, NEB, MYL12A,
LYZ, PGR, THY1, FOS, CALCA, DNAH9, TERT, AR, NUMA1, CHGA, CENPB, MYBPC3, GAPDH, MCM2, AFP, DCX, CCND1, CNTLN, VIM, DNASE1, POLI, H2BC1, CCNB1, FLNA, MLANA,
H2BC26, H2BC18, H2BC7, H2BC4, H2BC9, H2BC5, GLUL, HMGB1, CDK2, DSP, CRYAB, GJA1, EIF4E, MDM2, CDK5, RAD52, ANXA5, IGF1, MYH7, BUB1, NANOG, CENPC, CBX5, ESPL1, KRT19,
SUV39H1, ATR, S100B, MYH9, DYNC1H1, CENPE, ICAM1, PTPRC, BIRC5, MMP2, PLEK, PTMS, EZH2, PCNT, INCENP, CDC6, CDKN1A, DNAH5, CLIP1, PAK1, CAST, CDH5, RPL11, PPP1R12A, TERF1,
MYO6, MT-ATP8, CALB1, SRF, KRT1, MYL2, KITLG, PRKDC, GLB1, PVALB, LMNA, DNAH14, DNAH12, IL1B, MMP9, OCLN, CDC20, CS, EIF4G1, NR3C1, RAD21, HMGB2, MYC, RAC2, WT1,
KDM1A, KRT86, MYF5, CAT, HSP90AA1, SMC3, AIF1, SOX2, PRC1, RPS19, PAFAH1B1, ACP3, MYH11, VEGFA, WRN, TAGLN, GATA4, HDAC6, PROM1, ILK, BRCA2, NEFL, PTER, SLC25A16, CREB1,
DAG1, FSCN2, PGK1, EEF1A1P6, RFC1, IQGAP1, KRAS, VWF, STAT3, GSTA1, ACTN4, KRT81, KRT10, KLK3, GSTA4, GSTA3, FSCN3, AMELY, MRE11, DYNLL1, GSTA2, JUP, IL6, PTEN, KAT2B,
UBTF, ACHE, ITGAM, SPTA1, CENPS, TAC1, MLH1, RFC5, CTNNB1, CDC14A, EDA, RFC4, RFC3, CD99, FUT4, MYBPC1, PTH, PKN1, ACTA1, PLS1, EIF4EBP1, HDAC2, PRKN, NF1, RFC2,
NF2, TWNK, GRIN2B, BAG2, AMELX, S100A4, INA, LORICRIN, NPPA, NOTCH1, MARCKS, CHAT, CDC45, NGFR, MCF2, SIRT1, SST, ZEB1, NRAS, TG, LIMK1, MARS1, HMGB3, POMC, RPS3,
DNMT3A, GAP43, ROCK1, UTRN, MYO1A, RAD50, NPHS1, TF, ZYX, TSPO, RB1, EWSR1, HVCN1, DCTN2, MYO7A, TNC, BRD4, PDGFRA, SYN1, PDGFB, DDX19B, PLK4, STMN1, MYB, FGF1,
FYN, RPS14, BAG1, CD79A, AGO2, NEXN, ANXA2, MYBPC2, RPL5, KRT16, CREBBP, FLNC, CBX3, CHD1, GDNF, MAPK8, KRT17, TOP3A, MYOM2, SIRT2, BUB3, CDC7, GRIA1, COA8, SEBOX,
TPX2, HDAC3, PAX2, ATRX, CDT1, AQP4, CXCL12, AURKA, SMARCB1, MYO1C, PIWIL1, VAV1, SPO11, CCR5, DHFR, NOS3, TMOD4, FTH1, RHO, LGALS4, RAD18, NEK2, IGF2, CFL1, DECR1,
MYO1E, ZFY, ANLN, PPARG, KIT, BCL2L1, LIG1, ALK, FTL, MUS81, CASP9, CDK4, GJB2, CASP8, RAP2B, PAX7, SAR1A, HSPD1, DBN1, CAPN2, SETD1A, PAX6, ARF3, OLIG2, NTF3,
GPX1, MYH2, RAB1B, BMI1, NIPBL, MYLK3, NKX2-1, MAPK14, FMR1, MIB1, ARHGAP35, ARHGAP1, PKM, RHOB, DICER1, POT1, GSK3B, LDB3, MDC1, EIF2S1, CKAP5, TOPBP1, MYOT, PTPN11, SMAD2,
GPX4, XPA, S100A9, CBS, YWHAQ, HNRNPC, SMARCA5, GAN, TRIM21, ZHX2, SMARCA1, SGO1, TNS1, OGG1, CD5, IL2, BANF1, CENPF, NPTX2, GPX5, KIF23, HNRNPDL, NHERF1, GRIN2A, SHH,
RNASE1, SYCP3, ACTN2, CENPA, TAT, PYGM, ROCK1P1, TBP, XPO1, RASSF1, PLK2, TPI1, RPL3, ROCK2, TIA1, MYL3, MYH1, ODC1, KRT6A, FANCD2, CRK, RPL22, NDC80, MYOCD, TUBB,
SPTAN1, SPAST, BCL2, RPS12, PTTG1, EMD, RPL7, UCN, CCL2, ACTA2, FEN1, SPP1, PTGER4, TPM3, RPS2, PFKM, PKLR, KIF4A, SMTN, PRM1, PYGB, PYGL, VCAM1, SEPTIN7, ERVW-1,
LIG3, KRT9, MKI67, SETD2, STAU1, XPC, MET, MMUT, SFTPB, ARHGDIA, TINF2, TIAM1, PTPN12, TPM2, EIF4B, FUS, NDC1, SOX9, CDH23, RPA2, PABPC1, RPL4, H2AZ1, SYNPO, CAV1,
LIG4, MAPK3, PSIP1, FOXA1, APP, PTPN3, MSH2, GCG, G3BP1, CDCA8, MAG, MCM3, NPS, DYNLT1, CAMK2G, APC, RPLP0, SLC1A2, SATB1, RNF8, TMSB4X, CLSPN, SYNM, RAD9A, ZW10,
PTGS2, RPL10A, EIF5, H1-1, KLF4, TGM1, EIF5B, AFDN, GRB2, KRT4, PAX3, CSF2, EGR1, RPS6KA1, ITGA2B, MSTN, CA2, CSRP3, MSH6, ASXL1, SLC4A1, HMGN1, SETDB1, CCN2, TFRC,
CNTF, RAD17, RPL32, HIF1A, BCR, YY1, LMNB1, MYO1B, KIF5B, CTNND1, KRT13, KAT5, MCM4, DLG1, SHANK3, SIRT6, ARF6, ITGB1, CETN2, APOE, GMNN, HSPB1, ACTC1, MYO10, PTPRD,
MYF6, RPL13A, KIF2C, AIFM1, MARK2, GALC, STMN2, ACTR2, TWIST1, HTT, MCM8, DGUOK, KIF1A, RAG1, ACTN1, KRT2, ACE, HSPA8, EDN1, ASPM, SLC1A3, DBF4, RPS17, TYMP, ESCO1,
HLA-C, ITGB3, NFIX, CDC25C, ACTG2, NDUFB11, ERCC4, FASLG, ANXA1, DDX6, NPY, NFIC, GPR162, PARD6A, H3C13, H3C14, H3C15, UHRF1, G6PD, BGLAP, ITGB4, HOMER1, EXO1, SMAD3, S100A6,
HMGN2, ZEB2, CARS1, DLG3, TACC3, RACK1, CENPH, JAK2, POLH, ENO1, TTL, STN1, HLA-B, RASA1, INSR, RET, CASK, RPS6KA5, SYK, BMP4, CXCL8, HNF4A, GRP, NPHS2, SUPT6H,
RUNX1, ZFX, EP300, NME2, CNP, XRCC1, DIAPH3, DEK, MNX1, RPL10AP3, POTEF, IL1A, BAIAP2, DNA2, SMC5, MYCN, FBXO32, CA4, VDR, CARD17P, SEPTIN9, REV1, UBE2H, LBR, HMGA2,
ACT, SIRT7, EIF6, RLBP1, CLDN7, PLAU, ITGA2, PARG, MAPRE1, WASL, NDEL1, RNF168, UNG, ISL1, CHAF1A, POTEI, MYL1, MYEF2, SPARC, PPP1R14A, EIF5A, SRSF2, BCL6, PROS1, HNMT,
COIL, CDX2, IRS1, DMRT1, LCK, PALLD, GPHN, ESPN, CD24, HBB, NEUROD1, KDM6A, LGALS1, KRT6B, ATP11A, GJB6, OGT, GAD2, MACF1, TFE3, RPS5, DKC1, OBSCN, GAST, NIN,
DSTN, YBX1, LATS1, MYH10, BMP2, MC1R, ATRIP, DPYSL2, APOBEC3G, BRD2, H1-2, WAPL, MCPH1, H1-5, KLHL2, FANCM, HBG2, ZKSCAN7, FGF7, COX6CP4, ROM1, CAPN3, PDPN, PTHLH, GTF3C1,
XRCC6, H1-0, ASCL1, CSNK2A1, CLDN1, NECTIN1, BSN, SNORA29, CD86, GUK1, KNG1, CTCFL, ANK3, ERCC2, FGFR1, CNN1, MEF2C, ABCB1, PCDH15, WDHD1, RUNX2, DCP2, ITGB2, CFL2, CD2AP,
CD19, AGO1, NFIB, PPP1CA, MPO, NRCAM, PSD, STARD13, NRF1, SYNE1, DCP1A, CHFR, IFNA1, LIMK2, KIF3A, RPS10, TMOD1, HMGA1, KRT15, TSPY3, TSPY10, IDH1, TCHH, SARS1, MYO15A,
TIMP1, RPS27A, KDR, ITGB8, NUF2, RPL29, BCAR1, KNL1, DAXX, ARHGAP18, POU5F1, SLC2A1, RPS15, CKM, MUC1, SIN3A, CALR, ARHGEF7, TNKS, BCL2L11, KRTAP11-1, PRM2, F2, SSH1, TUB,
PMP22, CTSD, TLN1, RPS16, MYL6, LGALS3, MATK, CBL, GATA3, RPA1, PTK2, HUS1, MAP6, DLG4, TJP2, SYCP1, BCHE, RCOR1, ERCC1, EDNRB, KDM5C, RPS7, ABL1, FLT1, MCM10,
KIF2A, VIP, FLNB, TPPP, MBTPS1, SUMO2, CETN1, SMC2, FBXO17, PRNP, CD7, TAF8, ITGB7, GATA2, SDC4, SMARCAL1, PNPT1, ECT2, YARS1, PHF1, BICD1, PLG, RACGAP1, RRN3, KAT2A,
NFIA, PHB1, CPAP, PPP2CA, ITGB6, TRIM28, RAG2, RPS26, RPS13, SSBP1, GLI1, TAP1, PDGFRB, SIRT3, RBBP4, AURKC, SUZ12, IDH2, PIP, MRM2, HJURP, RPL35A, BBOX1, PGM1, HNRNPA1,
MMP1, COX4I1, ELAVL3, TBX1, CRP, XRCC3, SERPINE2, DOT1L, REL, MOG, TSPY1, TNP2, ARHGEF1, CSH2, TYR, SMARCC1, SERPINA6, ADCY2, PTCH1, DST, REN, RING1, DAZ2, RPS24, SLC26A4,
SAG, HMOX1, MCAM, CD38, EPS8, REV3L, TRPV1, PLCG1, SDF4, DAZ1, GYPE, CSNK2B, RELA, CDKN1B, RAN, SKP1, DAAM1, TNP1, LEP, RPL19, NUMB, ANK2, MTERF1, GADD45A, FAM20C,
PPY, GTF2B, PPP4C, CDC25A, SUMO3, MLC1, CFTR, RMI1, CR1, RND3, DNMT3L, AMACR, ANOS1, CENPV, TBX5, PRIM1, PTBP1, CLASP2, TAL1, SOX10, SRRM1, ABCG2, TXN, RPL12, WDR5,
RELN, RICTOR, PPARGC1A, SEMA3A, SLK, PPP1CB, CSF1R, SMC1A, AGER, HNRNPA2B1, KDM6B, DMTN, STK38, DDB1, CDK5RAP2, GOT2, TFB2M, HSF1, PTGS1, PPP1CC, SIRT5, HPRT1, ERCC5, TOP2B, F2R,
MAPK1, KLF1, TICAM2, CSK, RPL10, IGF1R, NEDD1, GTF3A, IFNG, CASP6, TNNT1, MEN1, TLR4, H1-4, FABP3, CENPT, SFTPC, H1-3, SPTBN1, NFE2, SIRT4, PPP1R9B, STK11, UBB, HDAC4,
NEBL, ADD1, LMNB2, MARCHF7, SHANK2, POLR2A, FOXM1, ELAVL1, TYRO3, TRIP10, SRSF1, AMPH, TTR, FGFR2, ARPC3, MPV17, KIF15, GNRH1, LSM1, L1CAM, CTSB, MMP14, RPS8, ITGAL, MUC5B,
EP400, PTK2B, ATF3, SSRP1, SCGB1A1, PRL, PAK4, SEPTIN6, CARM1, KMT2A, DYRK1A, MYH3, HBZ, FABP7, MAPK9, DLGAP5, DAZL, MPZ, PRMT1, RRBP1, DOCK1, ACKR1, C5AR1, RPL14, GUSB,
LYN, H3-5, KAT7, TGFB2, GH1, IFNB1, ADD2, TSC2, TIPIN, ETS1, PI3, MAP2K1, TERF2, DCLK1, MECOM, KIFC1, SBDS, STAT1, RPL9, MAPKAPK2, SNAI1, RPS9, FHOD1, RPS18, REST,
STAG2, TET2, RPS4Y1, MMP11, HLCS, SERPINA4, RRM2B, CCK, GPI, CPEB1, CAV3, MYOC, ARID1A, LTF, PPIA, SCIN, SHOX, ASF1A, KCNJ10, EPHA4, FXN, MTA1, PLN, MEF2A, S100P,
ITGA5, TOP2A, PADI4, KMT2B, CEP152, SELPLG, PRMT5, MSL2, PLA2G1B, MAP1S, NRG1, HOXA9, THBD, CSH1, DDB2, CD163, SP100, CLEC2A, FMN2, FOSL1, LRPAP1, HLA-A, HNRNPU, RAB8A, HDAC8,
HSPB8, CEP135, KDM4A, IGHV1-2, ELANE, DISC1, POLRMT, PPL, MITF, PIK3CA, RPS18P12, ADNP, SNAI2, VAV2, AVP, SLBP, ATAD5, HGF, ELP1, SLX4, SELL, POLG2, TIMP2, MFN2, PLAT,
PROS2P, PIK3C2A, HNRNPK, B2M, CXCR4, SERPINB6, EIF2AK3, TUBB2A, LCE3C, MAP1A, RPL8, UBE2N, ME3, RTKN, TRRAP, TYMS, TTF1, KIF20A, MRPL13, NME1-NME2, SHANK1, CDKN1C, SS18, EPHB3, USH1C,
ING1, S100A10, BMP7, RPL26, HAVCR1, INHA, APRT, WDR1, GC, NPPB, KRT3, CLEC10A, CHD4, RPL6, ZWINT, PKP1, FANCI, HAND2, FOXO4, HMMR, VCP, PAX5, RPS4X, UBA52, MCM5,
NHP2, RECQL4, WASH6P, KLF10, LEF1, MGMT, HCK, ALDOA, DUX4L6, HDAC5, BLOC1S2, SMAD4, DYNC2H1, IL4, MAP7, RALA, EVL, RCVRN, MTM1, CD9, JARID2, EDC3, AICDA, NFAT5, BLM,
UBC, MPG, ZWILCH, LCE3B, ACO2, NEK6, KRT31, PRF1, WEE1, DTL, CDC25B, S100A1, CCL3, LSM14A, MMP3, POU5F1B, EHMT1, FOXP3, MYOM1, SERPINH1, RO60, MUTYH, WNT5A, EVPL, NPSR1,
EPB41L2, TSFM, NME3, WASHC1, SRCAP, SET, TNFSF10, PML, XRN1, EPB41L1, SSB, TLR9, DIAPH1, AARS1, NCK2, JAG2, APPL1, EPCAM, ANG, BRD3, TPM4, GAD1, SFN, SEPTIN11, HK1,
RPS6KA3, MYO9B, EED, GRM1, HAT1, CTSS, GALK1, WASH7P, PLK3, PTN, CHD7, DDX21, TFB1M, NOG, TGFBR2, UNC45B, TLK1, MYO3A, STIL, PSTPIP1, LARS1, SEPTIN2, SMC6, RPL27, HOXC13,
MYL9, MYH4, RNF20, GINS4, SDC2, CDK9, ACAN, KTN1, RPS15A, ITGA4, IARS1, GSTP1, NME4, BECN1, DBH, TUBA1C, CKAP2, WIPF2, TGM2, MCM6, VAV3, RARA, AHR, HBE1, CEP192,
APOLD1, SPAG5, ALYREF, CEP290, SUMO1, ARHGAP21, ZNF135, WHRN, DIAPH2, NUDC, SDC1, RPS20, SP1, CORO1A, PAX8, EIF2AK4, PSMC6, SEPTIN4, ARF1, GRM5, AK1, FLI1, ESCO2, OPA1, CDC27,
HGFAC, MDH1, RAB27A, PLEC, PKD1, KIF17, NFKBIA, SELE, DLGAP1, GZMB, SFTPA1, SGCA, VPS72, RPS3A, SMARCC2, ZFPM1, SUCLA2, AQP1, GSR, MYO5B, PIF1, POLL, E2F4, RPL30, CLASP1,
DUX4L8, DNAI1, PARVA, COX5A, DSG1, MSH4, ATP2A2, TP63, RTN4, SUN1, MDH2, CTSK, ERCC6L, SPRR1B, BTK, HSD3B1, PPP2CB, CNR1, TUBG1, LALBA, MYRF, PRMT2, TRIM24, DNAJB1, CCNB2,
MUC6, CADM1, KIF3B, SGO2, FBXW7, CSN2, PPP3CA, CDY1B, RPL21, NGDN, TNNI1, SNRPN, GOLPH3, FPR1, RPTOR, PARP2, PPP3CB, DAPK3, RPSA, ANO1, H3C6, ESR2, SP6, ALDOB, AKR1B1,
H3C3, H3C10, CGN, NCOR1, THBS1, ARPC2, ARHGEF2, KIF5A, CXCL10, CD33, JAG1, DSG3, IL10, LCN2, CASP2, LOX, CDK6, DYSF, H3C1, OFD1, FHL2, NCK1, BFSP2, NHERF2, RPS25,
MUC2, ENDOG, BRIP1, PPP6C, SCAI, SIK1, ALLC, KMT5B, CD47, RPL36, CTSL, ARL2, MYO1D, RPL27A, SUV39H2, PLS3, SVIL, BDP1, PRDX6, ADA, TCAP, ING3, PSEN1, SUMF2, GSTM1,
CCDC88A, MAD2L1, MMP10, RUVBL2, CLDN5, CASQ2, PIN1, FMNL1, VSX2, MRAP, LCP2, CIB1, SUPT5H, CELSR3, PDIA3, HLTF, ID1, CDH11, FOXA2, RPS27, RARS1, MIS12, NT5E, IL3, CBX1,
P4HB, PHB2, S100A11, CNTROB, RPL15, CCNA2, NFATC1, FKBP4, IL2RA, UBE2V2, USF1, TNFRSF1A, UIMC1, CASQ1, ALDOC, CYP1A1, ABCE1, PBRM1, PRDX2, MPEG1, TLR5, GRIA2, NMD3, PPEF1, LSP1,
SELP, PPP3CC, CARMIL1

Gene set: intracellular non-membrane-bounded organelle
Organized structure of distinctive morphology and function, not bounded by a lipid bilayer membrane and occurring within the cell. Includes ribosomes, the cytoskeleton and chromosomes. (Gene Ontology, GO_0043232)
